Foxo3 (forkhead box O3)
Mus musculus, DoRothEA

Confidence scale: A (highest, curated) to E (lowest, predicted from motifs or co-expression)

Confidence A, negative mode of regulation (3):
- Ccnd1 (cyclin D1)
- Ccnd2 (cyclin D2)
- Plau (plasminogen activator, urokinase)

Confidence A, positive mode of regulation (36):
Cdkn2d Cdkn2b Fasl Cited2 Pik3ca Hbp1 Dusp6 Bcl2l11 Abcb1b Cat Jak1 Galt G6pc1 Rbl2 Sod2 Bnip3l Sirt1 Txnip Cdkn1a Esr1 Abcb1a Klf4 Cblb Foxo1 Stk11
Tnfsf10 Bcl6 Ar Prdx3 Dusp5 Gadd45a Ccng2 Pink1 Id1 Fbxo32 Nos3
